# autosomal recessive nonsyndromic deafness 97

Organism: Homo sapiens
Source: Alliance of Genome Resources disease annotations
Evidence codes: IAGP association of genotype and phenotype

An autosomal recessive nonsyndromic deafness that has material basis in mutation in the MET gene on chromosome 7q31.

Associated genes (1):
- MET (MET proto-oncogene, receptor tyrosine kinase): implicated, IAGP

Identifier: DOID:0110539
Synonyms: autosomal recessive deafness 97; AUTOSOMAL RECESSIVE NONSYNDROMIC HEARING LOSS 97; DFNB97
Parent terms: is a autosomal recessive nonsyndromic deafness
